Organism: Homo sapiens
Source: ChEA3 tissue library, brain
Content: genes co-expressed with the factor in samples of this tissue

Co-expressed genes (300):
KLLN, SAG, NABP1, PTGIR, MTHFD2P1, BTN3A2, CHST5, CTD-2062F14.2, FFAR2, PPM1N, TRIM72, MARVELD2, GPR35, SLC4A1, PLEKHA3, EMX2, GBP1P1, SLC25A45, KAT7, RP11-38O23.4, RP11-113I24.1, ITGAX, PGBD4, HNRNPA1P54, DNMT3A,
CFAP251, RP11-484L7.1, MSR1, PCDHB1, TRIM38, MARCKSL1P2, DAW1, Z97634.3, ZNF333, RP11-354K4.1, PAQR5, ZNF688, TNFSF13B, SHOX, RP11-154D6.2, LCMT2, APOOL, AC002429.5, SCIN, PCDHGA10, MS4A2, ZNG1C, DNASE1, KLRK1, SP100,
DPPA4, SIX3, NOG, PITX1, MIX23, AC008686.1, TNFAIP8, LRRC37A, ZNF99, RPS6KA6, GRAMD4P3, IKZF3, SULT1A1, CNR2, AC006509.7, EMP2, PDE11A, WASF2, ORC6, BTBD7P1, ZNF414, NMD3, RP11-536C10.14, TCF23, CA5A,
GGT6, BCL10, GDPGP1, ZNF557, TRIM73, MLLT3, BCDIN3D, SRGAP1, C16orf54, SPATA17, SCYL3, PIGR, VN1R8P, ZNF26, SENP7, LPIN3, SPN, CDKL1, CEND1P1, FGF8, OR2AT1P, DEFB108E, BROX, CIR1P3, ARID3A,
LLPHP1, SCGB1D1, ANKS4B, CD3G, RP11-248E9.1, SLC2A4, LRRC69, TFAP4, USP9YP20, RP11-222O23.1, RP11-244C20.2, HCAR1, CNNM2, AICDA, RP11-507F16.1, RP11-321E2.12, PPARA, CHCHD2P4, OR7A18P, DUX4L21, RP11-56L13.4, RBMY2GP, AC010468.3, RP1-197J16.1, RP11-701P16.3,
CDC42SE1, PRAMEF30P, RP11-80N2.2, RP11-1072C15.7, CDY19P, OR6C64P, AC010086.1, GSDMA, USP9YP32, USP9YP7, KRTAP25-1, RP11-325M4.2, IGHV3OR16-7, KIR2DS5, CFTRP2, IGHVII-74-1, RP11-373D7.1, RP11-435I3.1, PDZD7, RP11-307A17.2, MARVELD3, KRTAP9-7, MS4A13, DEFB106A, XGY1,
USP9YP12, ALG14, RP11-485B17.5, OR5AP1P, RP11-567B20.1, PDE6A, CTD-2267G17.2, RP11-468N14.4, RP11-864G5.8, RP11-556I14.3, CTD-2526L21.2, RP11-143N13.4, GS1-466O4.5, RP5-905H7.4, ZNF736P2Y, REXO1L4P, RP1-43O17.2, RNF138P2, USP9YP33, IGHVIII-76-1, RP1-20N18.10, OR7G2, OR7G15P, DEFB105B, REXO1L6P,
SEPTIN14P1, GEMIN2P1, PPP1R26P5, IGHVIII-5-2, KRTAP9-10P, AL591704.9, AC006070.12, KCNK6, RP11-536C10.2, CRIPTOP1, DEFB127, LL22NC03-102D1.16, RHD, RP11-609L23.3, RP11-536P16.8, RP11-95P2.4, AC006335.10, OR8L1P, AC007967.2, CH17-223I5.10, RP5-1021I20.7, RPS27AP14, LIPH, OR4K13, AGGF1P7,
RP11-31A23.1, IGLVVI-25-1, ZYXP1, RP11-586K12.5, FABP5P13, KRTAP9-11P, SPRR2C, RP1-249C1.1, RP11-467N20.6, RP11-314A15.3, RP11-413N13.1, RP11-774G5.1, RP11-313E19.1, OR10AK1P, RP11-1O2.2, AC010141.6, MRPS17P5, RP11-323I14__A.1, TSPY25P, RP11-163I18.2, CTD-2054H24.1, RP11-564H18.1, CTD-3216D2.4, IGHD3OR15-3A, IGHD3OR15-3B,
LA16C-60G3.5, RP11-100N3.2, RP11-483E23.5, RPL37P21, RP11-539D10.1, OR5H1, IGHVII-53-1, IGKV2D-36, COX6B1P7, RP11-434J24.3, RP11-736K12.1, IGHVIII-67-3, IGHJ1P, IGLV3-30, AC005042.1, AC006499.9, AC008622.1, AC010518.2, AC011380.1, AC012363.1, AC016734.1, AC022210.1, AC026449.1, AC055866.1, AC063956.1,
AC063956.2, AC069499.1, AC073130.2, AC098784.1, AC104581.1, AC105009.1, AL135842.1, AL138751.1, AL158839.1, AL162426.1, AL356135.1, AP001888.1, CH17-184J24.5, CR759815.1, CR847794.1, CT476828.15, CT476828.7, CT476828.8, GU182339.12, GU182339.6, GU182343.5, GU182347.12, GU182352.6, GU182354.3, GU182354.5,
GU182358.3, IGHD1-1, IGHD1-14, IGHD1-20, IGHD1-26, IGHD1-7, IGHD1OR15-1A, IGHD1OR15-1B, IGHD2-15, IGHD2-2, IGHD2-21, IGHD2-8, IGHD3-16, IGHD3-22, IGHD3-3, IGHD3-9, IGHD4-11, IGHD4-17, IGHD4-23, IGHD4-4, IGHD4OR15-4A, IGHD4OR15-4B, IGHD5-12, IGHD5-18, IGHD5-24

Transcription factor: GCM1 (GCM transcription factor 1)
